amino acid transport (GO:0006865)
Caenorhabditis elegans, WormEnrichr library GO Biological Process GeneRIF Predicted zscore

Set type: genes predicted for the term from their co-expression with genes already linked to it

Genes (200):
aat-5 abts-3 acy-1 acy-3 aex-3 apl-1 apm-1 arrd-17 arrd-25 arrd-6 atgp-1 B0198.3 bam-2 blmp-1 bug-1 C02B10.3 C11E4.6 C26D10.6 C34F6.10 cal-4 camt-1 cca-1 ccb-1 cdk-14 cdka-1
ceh-18 cfi-1 ckk-1 ckr-2 clip-1 cmk-1 cnb-1 cpna-5 deb-1 dep-1 DH11.5 dlk-1 dnbp-1 dop-5 dyc-1 dyn-1 eff-1 efn-2 egal-1 egl-15 egl-19 egl-44 egl-8 exc-5 exc-7
F07H5.4 F10E7.9 F14B8.5 F21D12.3 F28E10.1 F32B5.7 F33G12.6 F42C5.9 F43B10.1 F54D1.6 F54E4.3 fbxl-1 fln-2 frm-3 gar-2 gar-3 gbb-1 gid-2 glb-25 gly-6 gpa-7 gpcp-1 H01G02.3 H10D18.5 H10E21.5
hda-4 hif-1 hlb-1 hlh-30 iff-2 inx-1 inx-13 inx-5 jip-1 jnk-1 jph-1 K05F1.6 K09F5.6 kcc-2 kcnl-2 kgb-1 kin-1 kin-2 kin-29 klc-2 klp-4 kvs-5 lec-3 lev-10 lim-9
lin-2 lron-3 M02E1.1 M117.1 mab-31 marc-5 mca-2 mgl-2 mig-39 mlk-1 mpz-1 mrp-1 nac-3 ncs-2 ncx-2 ncx-4 nep-11 nep-21 nep-26 nfki-1 nhr-1 nhr-14 nhr-3 nhr-40 nlp-8
nrfl-1 nrx-1 pan-1 pat-2 pde-4 pdfr-1 pes-4 pitp-1 plc-1 plx-2 ptl-1 ptp-1 rab-3 rbf-1 rfip-1 rgs-6 rig-3 rig-6 rpl-11.2 rpy-1 sad-1 saeg-1 seb-3 sek-1 sem-4
sfxn-5 shn-1 sipa-1 slo-1 snf-11 snt-3 soc-2 spv-1 sue-1 sup-1 sup-12 svop-1 syd-1 T12A7.2 T13H5.1 T23F2.2 T28D6.4 tax-6 tbc-16 tmem-184 tns-1 tom-1 tpa-1 trpa-2 unc-1
unc-10 unc-103 unc-13 unc-18 unc-2 unc-36 unc-41 unc-43 unc-49 unc-53 unc-64 unc-7 unc-70 unc-73 unc-82 unc-83 unc-9 unc-96 wdr-62 Y43E12A.2 Y64G10A.7 ZC190.4 ZC581.9 zfh-2 ZK265.7
